Organism: Homo sapiens
Source: miEAA, GO Annotations indirect mature

microRNAs (4):
hsa-let-7a-5p hsa-miR-199a-5p hsa-miR-21-5p hsa-miR-335-5p

microRNA set: chemokine (C-C motif) ligand 19 binding (GO:0035757)
